SCN2A
Homo sapiens, Harmonizome dataset Pathway Commons Protein-Protein Interactions

sodium channel, voltage gated, type II alpha subunit. Voltage-gated sodium channels are transmembrane glycoprotein complexes composed of a large alpha subunit with 24 transmembrane domains and one or more regulatory beta subunits. They are responsible for the generation and propagation of action potentials in neurons and muscle. This gene encodes one member of the sodium channel alpha subunit gene family. It is heterogeneously expressed in the brain, and mutations in this gene have been linked to several seizure disorders. Several alternatively spliced transcript variants of this gene have been described, but the full-length nature of some of these variants has not been determined. [provided by RefSeq, Jul 2008] (NCBI Entrez Gene Database, 6326)

Link: http://www.ncbi.nlm.nih.gov/gene/6326
Set type: interacting protein
Association: protein-protein associations from low-throughput or high-throughput protein-protein interaction data
Measurement: association by data aggregation

Genes (5):
RNF130, SCN4B, MPP3, ANK3, ARHGEF10L
